Gene list: gd3
Species: Homo sapiens
Database: Harmonizome dataset GeneRIF Biological Term Annotations
Set type: biological term
Association: gene-biological term associations from literature-supported statements describing functions of genes
Measurement: association by literature curation

Genes (12):
BCL2, CAV1, CLIP3, EGFR, FAS, GNE, NEWENTRY, NFKB1, SIGLEC7, SRC, ST8SIA1, YES1
